MEIS2 (Meis homeobox 2)
Homo sapiens, ChEA3 tissue library, hematopoietic

Content: genes co-expressed with the factor in samples of this tissue

Co-expressed genes (300):
PKNOX2, EML2, SBK1, HLA-V, MAPK9, BNC2, RXFP4, GABRA3, RP11-777B9.5, CTD-2319I12.9, BTBD9, ZNF302, ABO, LPIN3, ADGRF1, TMEM106B, GMFB, CCDC13, PRLHR, SLITRK2, GPM6A, TMCO5B, DNM1P47, CASR, CH507-152C13.4,
AC007326.1, AC156455.2, AC006509.7, RP11-359P18.8, IL9RP4, RP11-113I24.1, RP11-500M10.1, AC005682.6, MT1HL1, SRRM4, MMD2, HMGB3P17, FNIP2, ZIC5, SALL4P7, TRIM23, SAMD12, PKNOX1, RP11-629P16.1, RP3-422G23.4, AMDHD1, ZNF70, KLLN, RP11-217O12.1, SAG,
PDE10A, HMGA2, FADS3, SHLD3, GNAT1, CPAMD8, NEUROD2, ZNF414, CHST12, SMAP2, IGF2, TAS2R40, IGHVII-30-43, KIAA1328, SOX11, MAFF, NABP1, ARL6IP1P1, ADAMTSL3, PDGFA, WDPCP, TMEM266, RPS6KA6, RP11-38O23.4, NKAP,
MSX1, MTND1P23, SPATA4, SYTL2, MARVELD2, COL9A1, SLC16A1P1, SERPINA13P, RP11-163O19.3, TECRL, RPAP2, MYO10, COL19A1, MTATP6P1, SNRPD2P2, C15orf40, MIXL1, PIGPP3, OR7D2, SMARCA5, RP11-687F6.4, OR10U1P, RAB11AP2, RP11-419N10.6, CACNA1D,
SLC4A8, CDC20B, ARL10, KRT20, RP11-811I15.1, FGF13, LARP7P1, AF254982.2, NDP, GABRA2, YIPF4, MIPOL1, FAM228B, APOOL, NDUFA5P7, PTPN14, MARCHF1, LRTM1, RP4-562D20.2, NUPR1, DMWD, LLNLF-136C3.1, INTU, ATP10B, MRPS16P3,
MTRNR2L6, PEX26, OR51F3P, AC005559.3, RP11-10O17.1, RPSAP48, BAP1, RP11-60E8.3, NBPF15, FABP7P1, PIF1, RILPL1, SIGLEC27P, ZNF556, KCNJ6, SNAP29, CACNA1A, EMP2, HYPK, ZNF677, P4HA2, RP11-536C10.3, AMFR, NR1I3, CAMK2B,
FOXK1, ACSM2B, NCALD, SULT1B1, DGKB, RP6-204F4.2, SNRNP35, MRPS5, OR5G1P, HEPACAM, MORC4, FBXL18, RP11-153I24.5, PIANP, SLC22A25, IGFL1P2, SORCS1, AL645922.1, CR753845.1, MTRNR2L7, TEX13C, TRAPPC13, SENP7, MTCO1P5, RP11-260A9.1,
MS4A4E, FAM47E-STBD1, TRIM41, SCD5, MTCYBP10, CLUHP8, CYB5R4, FAM90A7, TMEM45A, CCDC144CP, ZNF471, HTN1, RP11-747I9.1, FRK, CDIPTOSP, RP11-366N18.5, C8orf34, ABC13-47488600E17.1, RP11-368E13.1, PCDHGA10, RP11-641D5.1, DEFB108D, CYB5R5, RAD51D, DUTP4,
RP11-284H12.1, OPRD1, DUX4L19, BAIAP2L1, CCDC74B, POU2AF1, NAV3, NUCLEOLINP2, CDKL5, CD47, ABCD1P2, COL20A1, TUBB4BP1, NEB, RP11-70K10.2, SLC38A7, SHISA2, RP11-586D19.1, OR2A41P, KRTAP19-3, MRPS17P5, PDCL3P3, RP11-399K21.5, OR4X7P, RP11-5P18.11,
CASP16P, CFAP54, DISP2, PCDHA4, FAAP20, RP11-402K9.1, ZNF702P, KRTAP13-1, TLCD2, CACNA2D1, VN1R6P, LIMK1, CNTNAP3B, RP11-192B18.1, LLNLF-173C4.1, HMGCLL1, AL023806.1, HNRNPA1P54, NME7, OR9G2P, RP11-308N19.5, MROH7, AC104297.1, KB-1042C11.1, KRTAP13-4,
HTR6, CNKSR3, C4orf36, TMEM192, KCNK6, BCDIN3D, SLC16A4, RP11-944L7.6, LRAT, RP11-14I2.2, RP11-585K6.2, RP11-550A9.1, RP11-441G8.1, KRT8P30, SDCBP2P1, RP5-944M2.4, FAM177A1, RP11-421N10.1, PRSS59P, SALL4P1, ZNF554, CIBAR2, MT1P1, H2BC26, ROCK1P1,
RP11-1072C15.7, URAHP, OR7E90P, ARID3A, UNC80, DYNAP, STARD8, AKAP19, EFCAB9, DCAF13P2, PDYN, STK3, TMEM212, PFN1P6, RP11-746P2.6, OR4E1, AC008264.4, WI2-2221J1.1, OR51H1, MTRNR2L13, KIFC3, MAGEA13P, STUM, DPPA4, ZNF557
